Organism: Homo sapiens
Source: Enrichr library GO Cellular Component 2026
Set type: genes annotated to a Gene Ontology cellular component
Resource: http://www.geneontology.org/

Genes (66):
BBLN BCAS3 BFSP1 BFSP2 CARMIL2 CLIP1 DES DISC1 DSP DST EPPK1 EVPL GFAP HLA-DRB1 INA KATNAL2 KRT10 KRT13 KRT14 KRT15 KRT16 KRT17 KRT18 KRT19 KRT2
KRT20 KRT3 KRT31 KRT4 KRT5 KRT6A KRT6C KRT7 KRT75 KRT76 KRT8 KRT80 LMNA LYLDT1 MACF1 MICAL1 NCKIPSD NEFL NEFM NES PKN2 PKP1 PKP2 PLEC PNN
PPL PRKCE PRPH RAD51 RTN2 S100A8 S100A9 SESTD1 SLC1A4 SYNE2 SYNM TLK2 TTC4 VIM ZBTB35 ZNF774

Set: Intermediate Filament Cytoskeleton (GO:0045111)
